Disease: Spinocerebellar Ataxias
Species: Rattus norvegicus
Database: Rat Genome Database disease ontology annotations
Description: A group of dominantly inherited, predominately late-onset, cerebellar ataxias which have been divided into multiple subtypes based on clinical features and genetic mapping. Progressive ataxia is a central feature of these conditions, and in certain subtypes POLYNEUROPATHY; DYSARTHRIA; visual loss; and other disorders may develop. (From Joynt, Clinical Neurology, 1997, Ch65, pp 12-17; J Neuropathol Exp Neurol 1998 Jun;57(6):531-43)
Identifier: DOID:9002121
Synonyms: cerebellar degeneration with slow eye movements; dominantly-inherited spinocerebellar ataxia; dominantly inherited spinocerebellar ataxias; spinocerebellar ataxia; spinocerebellar atrophies; spinocerebellar atrophy
Parent terms: is a Ataxia; is a primary cerebellar degeneration
Child terms with annotated genes: X-linked sideroblastic anemia with ataxia (1); cerebellar ataxia (251); spastic ataxia (58); mitochondrial DNA depletion syndrome 16B (1); Boucher-Neuhauser syndrome (2); X-linked spinocerebellar ataxia 1 (5); Spinocerebellar Ataxia with Epilepsy (1); Spinocerebellar Ataxia and Plaque-Like Deposits (1)
Evidence codes: ISO sequence orthology

Genes annotated directly (27):
- Optn (optineurin): ISO PMID:22318854
- Prkcg (protein kinase C, gamma): ISO PMID:12644968; ISO from CTD PMID:20398063
- Pum1 (pumilio RNA-binding family member 1): ISO from ClinVar PMID:25741868
- Itpr1 (inositol 1,4,5-trisphosphate receptor, type 1): ISO from ClinVar PMID:20437544
- Kat2a (lysine acetyltransferase 2A): ISO PMID:15932940
- Atxn1l (ataxin 1 like): ISO from CTD PMID:17322884
- Atxn1 (ataxin 1): ISO from CTD PMID:11719269
- Ppp2r2b (protein phosphatase 2, regulatory subunit B, beta): ISO from CTD PMID:18940801; ISO PMID:20629122
- Ttbk2 (tau tubulin kinase 2): ISO from CTD PMID:18037885
- Capn1 (calpain 1): ISO from OMIA PMID:15320590
- Casp7 (caspase 7): ISO PMID:17646170
- Gfi1 (growth factor independent 1 transcriptional repressor): ISO from CTD PMID:16122429
- Atxn10 (ataxin 10): susceptibility, ISO PMID:11017075
- Cacna1a (calcium voltage-gated channel subunit alpha1 A): ISO PMID:10369863; ISO from CTD PMID:11985388; ISO PMID:8988170 | onset, ISO PMID:10945665
- Twnk (twinkle mtDNA helicase): ISO from ClinVar PMID:25741868
- Cic (capicua transcriptional repressor): ISO from CTD PMID:18337722
- Kif26b (kinesin family member 26B): ISO from ClinVar
- Rbm17 (RNA binding motif protein 17): ISO from CTD PMID:18337722
- Dync1h1 (dynein cytoplasmic 1 heavy chain 1): ISO from ClinVar PMID:18414213
- Ercc4 (ERCC excision repair 4, endonuclease catalytic subunit): ISO from ClinVar PMID:20221251
- Afg3l2 (AFG3 like matrix AAA peptidase subunit 2): ISO from CTD PMID:20208537
- Atxn2 (ataxin 2): ISO from CTD PMID:19224595
- Snx14 (sorting nexin 14): ISO from CTD; ISO from ClinVar PMID:25741868
- Atxn7 (ataxin 7): ISO from CTD PMID:25664129
- Foxc1 (forkhead box C1): ISO from CTD PMID:19668217
- Fat1 (FAT atypical cadherin 1): ISO from ClinVar PMID:26489027
- Tbp (TATA box binding protein): ISO PMID:21705419 | onset, ISO PMID:11448935

Genes annotated directly: ISO from CTD (21):
Ano10, Cacna1g, Ccdc88c, Cwf19l1, Elovl5, Grid2, Grm1, Mme, Nop56, Rubcn, Scyl1, Sptbn2, Stub1, Syt14, Tdp2, Tgm6, Trpc3, Uba5, Vwa3b, Wwox, Zfhx3

Further genes annotated to more specific terms (251):
Abcb7, Adcy5, Adgrv1, Agtr1a, Ahdc1, Alx4, Amer1, Ampd2, Ankfy1, Apoa1, Apob, Aptx, Atad3a, Atcay, Atg4d, Atg5, Atg7, Atm, Atm<em1Kyo>, Atn1, Atp13a2, Atp1a2, Atp1a3, Atp1b2, Atp2b3,
Atp5f1b, Atp8a2, Atxn3, Bak1, Bax, Bean1, Becn1, Bik, Braf, Brat1, Brf1, Brsk2, C1h19orf12, C8h11orf65, Ca8, Cacnb4, Camta1, Camta2, Caprin1, Cdh1, Cep104, Cep290, Cers1, Chd8, Chp1,
Cit, Clcn7, Cln6, Cntn4, Coa7, Coq4, Coq8a, Ctnnb1, Ctsa, Cul4b, Cyp7b1, Dab1, Dars2, Dnajc19, Dnajc3, Dnmt1, Dock7, Dysf, Eef2, Eif2a, Elovl4, Ep300, Exosc5, Exosc8, Eya1,
Fa2h, Fat2, Fgf14, Fitm2, Frmd4a, Frmd5, Fxn, Galc, Gba2, Gdap2, Gjc2, Hace1, Hars1, Hdac4, Hibch, Hlcs, Hmox1, Hpdl, Hspa5, Hspa8, Hyou1, Ifng, Ift140, Il2, Il6,
Itm2b, Kcna3, Kcnc1, Kcnc3, Kcnd3, Kcnma1, Kcnn2, Kcnq2, Kcnv2, Kdm5b, Kif1a, Kif1c, Kif7, Kmt2a, Kmt2b, Kmt5b, Kpna4, L1cam, L2hgdh, Letm1, Lrch2, Man2b1, Mapk8ip3, Mars2, Mboat7,
Mecp2, Mks1, Mre11, Msh6, Msto1, mt-Co3, mt-Cytb, mt-Nd1, Mtcl1, Mtpap, Mttp, Myt1l, Naglu, Naxd, Ndufv1, Nexmif, Nhsl2, Nid1, Nkx6-2, Npc1, Nptx1, Nqo1, Nubpl, Nus1, Ocrl,
Opa1, P4hb, Palb2, Pax6, Pcna, Pde1b, Pdia3, Pdyn, Pex10, Pex6, Phf8, Phka1, Piezo2, Pik3r5, Pitrm1, Pla2g6, Pld3, Pmm2, Pmpca, Pnkp, Pnpla6, Pnpt1, Polg, Polg2, Polr3a,
Polr3b, Prdm16, Prdx3, Prnp, Prx, Pura, Pus7, Rab24, Rab3a, Rfc1, Rfx3, Rnf216, Rnu12, Rpgrip1l, Rpl27a, Rtl9, Rtn4ip1, Ryr1, S100b, Sacs, Samd9, Samd9l, Sart3, Satb2, Scn2a,
Scn8a, Sel1l, Sema6b, Septin11, Setx, Shank3, Sil1, Skor2, Slc18a2, Slc1a3, Slc25a46, Slc2a1, Slc52a3, Slc9a1, Smyd3, Spen, Spg21, Sptan1, Stxbp1, Surf1, Syne1, Syne2, Tbc1d24, Tcf20, Tdp1,
Tenm4, Tgfbr1, Th, Thap11, Thg1l, Tmem240, Tmem67, Tpp1, Trpv4, Ttpa, Tuba4a, Tubb3, Tubb4a, Unc13a, Vamp1, Vldlr, Vps13d, Vps39, Vps41, Wdr19, Wdr45, Wdr81, Wfs1, Xrcc1, Zbtb18,
Zfp236
